Organism: Danio rerio
Source: Gene Ontology annotations
Aspect: biological process
Evidence codes: IBA biological aspect of ancestor

Genes annotated directly (1):
- tor1 (torsin family 1): involved in, IBA

Further genes annotated to more specific terms (11):
- banf1 (barrier to autointegration nuclear assembly factor 1)
- bmb (brambleberry)
- chmp2a (charged multivesicular body protein 2A)
- chmp4ba (charged multivesicular body protein 4Ba)
- chmp4bb (charged multivesicular body protein 4Bb)
- chmp5b (charged multivesicular body protein 5b)
- chmp6b (charged multivesicular body protein 6b)
- chmp7 (charged multivesicular body protein 7)
- reep3b (receptor accessory protein 3b)
- spast (spastin)
- tmpoa (thymopoietin a)

GO term: nuclear membrane organization
A process that is carried out at the cellular level which results in the assembly, arrangement of constituent parts, or disassembly of the nuclear inner or outer membrane.
Identifier: GO:0071763
Synonyms: nuclear membrane organisation
Parent terms: is a membrane organization; part of nuclear envelope organization
Child terms with annotated genes: nuclear membrane reassembly (11); mitotic nuclear membrane organization (4)
